HOXD9 (homeobox D9)
Homo sapiens, ChEA3 tissue library, ovary

Content: genes co-expressed with the factor in samples of this tissue

Co-expressed genes (300):
AC009336.19, HOXD11, ARX, FOXD4, TMEM132E, PCDH8, LRRC4B, ALX4, GRK1, FOXP4, C1QL4, NRXN2, CENPVL1, RP11-141O19.1, FOXD4L1, VWFP1, MAG, GPRC5B, HOXD4, SEMA3G, AC092162.2, VASN, KCNC1, MXRA5Y, ROR2,
CMTM5, RP11-293B20.2, RP11-496I2.7, SLIT1, CENPVL3, LRIG1, RP11-697E2.12, RAX2, MAFIP, TPBGL, CCDC78, VAX2, RP11-49P4.7, ADRA1D, FUCA1P1, RP11-736N17.11, RP11-335E8.1, RP13-395E19.2, PCDHA2, FLRT1, AP000344.4, ZNF786, RTN4R, PAX2, RBMXL3,
GOLGA2P8, ALK, KCNG3, GPR20, HOXD13, ARMC5, AC005336.5, C1QTNF4, PCDHA1, ST8SIA2, ZNF703, NALF2, ZNF648, SSTR3, CHRNA1, GARS1P1, OAF, CTNNA2, ZNF425, DNAAF5, CD248, LRRTM1, DVL3, MED12, LDB1,
RHBDL1, PDK2, RPL5P7, DIO3, TRIL, PCDHB18P, CASKIN1, AL034550.1, HS6ST1, PYY, SLC60A1, ZBTB12, GDF5, RP1-137F1.3, H3C6, KCND3, PRRT4, SPSB3, PFN3, PPY2P, GLI2, CPXM1, FGFR1, METTL24, DPYSL4,
SLC18A3, SSPOP, EBLN1, KRABD3, ZNF205, TNRC18, ZNF282, SV2C, TLE5, AC009517.2, NR5A1, ARHGEF17, HOXD10, LHX1, TRIM54, DNAJC5G, GPR45, SOX21, KCP, TSSK2, KCNH2, CREBBP, TMEM121B, VN1R25P, HS6ST1P1,
CGB1, TECPR2, TMEM108, GLIS2, ZNF212, SLC7A8, OR7E31P, TELO2, NAA60, MAPK8IP3, AC112497.1, USH1G, DTX1, NOTCH3, PRRX2, IGLL1, LBH, CCDC71, CHTF18, SCN5A, SPATA25, GRM4, RP11-460E7.8, BCAN, PRKAR1B,
LHX9, TSC2, MATN4, SEPHS1P4, ZDHHC20P3, ASB12, INTS1, SIX6, RP11-613H2.1, ZNF598, CRB2, TCF7L1, NHLRC4, PDZD4, APLN, BRI3P1, FAM181A, BTBD17, RP11-69A21.2, DUX4L33, OR7E102P, NTN3, AC007389.1, RP4-539M6.18, SCARF2,
RP11-496I2.4, NELL1, CTBP2P8, DNASE1L2, AC012358.4, HMX1, RP11-239C9.1, PTPRS, FOXG1, EPCIP, WDR86, WDR6, ONECUT2, MLST8, E4F1, RP11-66N11.6, RP11-811I15.1, ADAMTS10, RP11-795J1.2, HNRNPA3, TTYH3, PHC1P1, RP11-215D10.1, MS4A15, SPRR2F,
ATP2B3, PKDCC, GPR148, TCEA2, ENHO, PCDHA7, YAP1P2, RP11-670N15.2, SRRM3, PLAC9, CPNE6, NRXN3, ATP4A, HOXD8, ZIC4, KIRREL3, MEX3A, TMEM132A, CYP26B1, GS1-111G14.1, RIPPLY1, TTYH2, MAGEL2, CHRNG, ZNRF2P2,
WDR24, FGF17, KCNN3, CCNF, RP11-644F5.12, OCSTAMP, CTB-14A14.1, FAM171A2, TGFB3, XAB2, ZNF358, PCDHB12, KCNA5, METTL25B, KCNF1, GOLGA2P7, ESPNL, CRHR2, SEPTIN5, PTRH1, PMVK, RP11-325L12.3, FUS, DSCAML1, SSBP3,
CICP7, ZBTB45P1, FOXO3B, POLR2A, OOEP, PDIA4, CTB-180A7.8, PLXNA2, SMPD3, RP11-20I23.3, NTSR1, DCHS1, SNHG33, MCCD1P2, ZNF618, TMSB4XP6, LLGL1, RP4-800G7.2, ATP5MC1P1, MAMLD1, RP13-13A3.1, GAS1, CTD-2302A16.2, SLC29A4P2, GPR162,
MIOXP1, CACNG5, OR4E1, EHMT2, CSPG4P11, VPS37D, H3C12, EPHB3, ALDH1A2, LA16C-306E5.2, PEAR1, IRF2BPL, OR2W2P, ESRRB, DACT2, TRAPPC5, TEDC2, TBL3, GABRG1, EFNB3, RP11-291O7.1, KLHDC8B, AC009014.3, RP11-1212A22.1, TCF3
